# Peritonitis

Organism: Mus musculus
Source: miEAA, MNDR precursor

microRNAs (2):
- mmu-mir-146b
- mmu-mir-208a
